# negative regulation of dna-templated transcription, elongation

Organism: Homo sapiens
Source: Harmonizome dataset GO Biological Process Annotations 2015
Set type: biological process

Any process that stops, prevents, or reduces the frequency, rate or extent of transcription elongation, the extension of an RNA molecule after transcription initiation and promoter clearance by the addition of ribonucleotides catalyzed by a DNA-dependent RNA polymerase. (Gene Ontology, GO_0032785)

Genes (11):
AXIN1, EAPP, EZH2, NELFA, NELFE, RECQL5, RNF168, RNF8, SHH, SUPT4H1, SUPT5H

Link: http://amigo.geneontology.org/amigo/term/GO:0032785
